GOMF_RETINOL_BINDING
Homo sapiens, MSigDB 2026.2.Hs, GO molecular function

retinol binding

Exact source: GO:0019841

Members (9):
- ADH4 (alcohol dehydrogenase 4 (class II), pi polypeptide)
- RBP3 (retinol binding protein 3)
- RBP4 (retinol binding protein 4)
- RBP2 (retinol binding protein 2)
- CYP2W1 (cytochrome P450 family 2 subfamily W member 1)
- ADH7 (alcohol dehydrogenase 7 (class IV), mu or sigma polypeptide)
- CYP27C1 (cytochrome P450 family 27 subfamily C member 1)
- LRAT (lecithin retinol acyltransferase)
- RBP1 (retinol binding protein 1)
